# hsa-miR-3689b

Organism: Homo sapiens
Source: Harmonizome dataset TargetScan Predicted Conserved microRNA Targets
Set type: microRNA
Association: target gene-microRNA associations predicted using conserved miRNA seed sequences
Measurement: association by computational motif search

Genes (156):
NLGN4X, NLGN4Y, TMEFF2, TWF1, ITM2B, TMBIM1, PRPF40A, B3GALNT2, ACSL6, POLK, PALS2, DIP2A, SKAP2, CILK1, SLC6A8, OSBPL6, HOXB9, PITX2, TET3, MICU1, KCNIP4, TRPS1, ZCCHC8, ANXA7, SAP30L,
MIMS1, RPS6KA3, ERC1, CYB5B, RBFOX1, CREB5, ARNT, SLC24A2, GRIA1, SALL1, SLITRK3, TSHZ2, SMARCE1, GALNT7, VSTM2A, FZD2, UBE2H, OPCML, GFPT1, IREB2, IRF2BP2, MIER1, CUX1, DBN1, DIDO1,
PTCH1, IER5L, PCDH10, PPFIA1, MED13, MPRIP, NLGN1, TIMP3, FNDC3A, PMP2, TNRC6B, NSFL1C, APBB1, GPATCH8, PRTG, ESYT2, CALD1, B3GNT9, NSD2, TCF3, SSBP2, PPP1CB, KCNE3, SDHC, WLS,
APBA2, FZD1, NR3C1, SOX7, CYP26B1, DCDC1, SGTB, AFF4, PDCD6IP, FOXP2, CNBP, TRIP11, UNC13C, SYT1, TP53INP1, MYCBP, NOTCH2, CCDC88A, HNRNPU, SATB1, ABI3BP, KBTBD8, TBC1D8B, CDH2, KCNJ3,
GLUD1, RSU1, LMO4, ADGRL4, ZC3H14, AP3D1, RBPMS, SMAD2, PDS5A, TXLNG, FGF14, GPRIN3, SLC30A7, APCDD1L, IFT70A, PPM1K, GPBP1L1, CENPP, SYT4, LRP6, SATB2, NOL4L, DIP2C, ITSN1, YAF2,
DICER1, TMEM260, ZFHX4, CCSER1, PHF21B, MAML3, POLR2F, EIF2S1, LSM14A, ITCH, SAMTOR, EBF1, PDE4D, EXOC5, SHANK2, HYCC2, FOXK2, SPRED1, PHC3, PTGR3, GABRB3, SLC38A1, CBX5, SYNCRIP, CNOT6L,
SNX1, APBB2, RPS6KA6, RUNX1T1, THRB, ATF7

Link: http://www.targetscan.org/cgi-bin/targetscan/vert_70/targetscan.cgi?mirg=hsa-miR-3689b
